GO term: proteasome activator complex
Species: Gallus gallus
Database: Gene Ontology annotations
Description: A multisubunit complex that activates the hydrolysis of small nonubiquitinated peptides by binding to the proteasome core complex.
Identifier: GO:0008537
Parent terms: is a protein-containing complex; part of proteasome accessory complex
Aspect: cellular component
Evidence codes: IEA electronic annotation

Genes annotated directly (2):
- PSME1 (proteasome activator subunit 1): part of, IEA
- PSME3 (proteasome activator subunit 3): part of, IEA
